Organism: Macaca mulatta
Source: Gene Ontology annotations
Aspect: biological process
Evidence codes: IEA electronic annotation

Genes annotated directly (1):
- MSN (moesin): involved in, IEA

GO term: T cell aggregation
The adhesion of one T cell to one or more other T cells via adhesion molecules.
Identifier: GO:0070489
Synonyms: T lymphocyte aggregation; T-cell aggregation; T-lymphocyte aggregation
Parent terms: is a lymphocyte aggregation
